Organism: Gallus gallus
Source: Gene Ontology annotations
Aspect: biological process
Evidence codes: IBA biological aspect of ancestor; IDA direct assay; IEA electronic annotation; ISA sequence alignment; ISM sequence model; ISS sequence or structural similarity

Genes annotated directly (5):
- TGFB3: involved in, IBA; IEA; ISS
- ATVR1 (serine/threonine-protein kinase receptor): involved in, IDA (occurs in regular atrial cardiac myocyte) PMID:12393881; IBA; IEA; ISA PMID:10885742
- TGFB2: involved in, ISS; IBA; IEA; ISA PMID:10401723
- SMAD3 (SMAD family member 3): involved in, ISS; IBA
- TGFBR2: involved in, ISM PMID:12589747; ISA PMID:8167376

Genes annotated directly: involved in, IBA; IEA (6):
ADAM9, RGCC, LOC769000, ZFYVE9, SMAD2, ITGB5

Genes annotated directly: involved in, IEA (17):
STAT3, ZMIZ1, NLK, COL1A2, SRC, FERMT2, FSHB, CCN3, PTPRK, SIRT1, FOS, JUN, BMPR1A, APPL2, CLDN5, DAB2, CDH5

Genes annotated directly: involved in, IBA (14):
- WFIKKN2 (WAP, follistatin/kazal, immunoglobulin, kunitz and netrin domain containing 2)
- WFIKKN1 (WAP, follistatin/kazal, immunoglobulin, kunitz and netrin domain containing 1)
- DUSP22 (dual specificity phosphatase 22)
- SMAD9 (SMAD family member 9)
- GDF11 (growth differentiation factor 11)
- SMAD5 (SMAD family member 5)
- SMAD4 (SMAD family member 4)
- PXN (paxillin)
- LOC121108244 (mothers against decapentaplegic homolog 4-like)
- MSTN (myostatin)
- GCNT2 (glucosaminyl (N-acetyl) transferase 2)
- ZYX (zyxin)
- ACVRL1 (activin A receptor like type 1)
- TGFB1

GO term: transforming growth factor beta receptor signaling pathway
The series of molecular signals initiated by an extracellular ligand binding to a transforming growth factor beta receptor on the surface of a target cell, and ending with the regulation of a downstream cellular process, e.g. transcription.
Identifier: GO:0007179
Synonyms: TGF-beta receptor signaling pathway; TGF-beta receptor signalling pathway; TGFbeta receptor signaling pathway; TGFbeta receptor signalling pathway; transforming growth factor beta receptor signalling pathway
Parent terms: is a transforming growth factor beta receptor superfamily signaling pathway; part of cellular response to transforming growth factor beta stimulus
